Set: PMC7674452-41598 2020 76891 MOESM1 ESM.xlsx-Enrichment Down-Reg genes-Unnamed 9
Species: Homo sapiens
Database: Enrichr library Rummagene signatures
Study: PMC7674452
Set type: gene sets mined from supplementary tables of open-access papers
Resource: https://rummagene.com/

Labelled down (56):
- ATP6V0D1 (ATPase H+ transporting V0 subunit d1)
- PRKACB (protein kinase cAMP-activated catalytic subunit beta)
- ATP2B2 (ATPase plasma membrane Ca2+ transporting 2)
- SLC25A12 (solute carrier family 25 member 12)
- DNM3 (dynamin 3)
- PSMD4 (proteasome 26S subunit ubiquitin receptor, non-ATPase 4)
- PPP2CA (protein phosphatase 2 catalytic subunit alpha)
- PSMC2 (proteasome 26S subunit, ATPase 2)
- MAPK8 (mitogen-activated protein kinase 8)
- PSMC1 (proteasome 26S subunit, ATPase 1)
- PLCB1 (phospholipase C beta 1)
- ITPR1 (inositol 1,4,5-trisphosphate receptor type 1)
- IDH3A (isocitrate dehydrogenase (NAD(+)) 3 catalytic subunit alpha)
- ATP5MC3 (ATP synthase membrane subunit c locus 3)
- ATP5F1A (ATP synthase F1 subunit alpha)
- PPP2R5E (protein phosphatase 2 regulatory subunit B'epsilon)
- CDC42 (cell division cycle 42)
- KRAS (KRas proto-oncogene, GTPase)
- RBM3 (RNA binding motif protein 3)
- HS2ST1 (heparan sulfate 2-O-sulfotransferase 1)
- SYNJ1 (synaptojanin 1)
- PIP5K1B (phosphatidylinositol-4-phosphate 5-kinase type 1 beta)
- MDH2 (malate dehydrogenase 2)
- PSMD2 (proteasome 26S subunit ubiquitin receptor, non-ATPase 2)
- PPP2R2B (protein phosphatase 2 regulatory subunit Bbeta)
- TUBB4B (tubulin beta 4B class IVb)
- MAPK10 (mitogen-activated protein kinase 10)
- MAPK1 (mitogen-activated protein kinase 1)
- PLCH1 (phospholipase C eta 1)
- PFKP (phosphofructokinase, platelet)
- UQCR10 (ubiquinol-cytochrome c reductase, complex III subunit X)
- ARRB1 (arrestin beta 1)
- HK1 (hexokinase 1)
- SEC61A2 (SEC61 translocon subunit alpha 2)
- PRKAR2B (protein kinase cAMP-dependent type II regulatory subunit beta)
- CDC27 (cell division cycle 27)
- MTMR4 (myotubularin related protein 4)
- NDUFB2 (NADH:ubiquinone oxidoreductase subunit B2)
- NLK (nemo like kinase)
- RAN (RAN, member RAS oncogene family)
- ATP6V1E1 (ATPase H+ transporting V1 subunit E1)
- PSMB4 (proteasome 20S subunit beta 4)
- HMGCR (3-hydroxy-3-methylglutaryl-CoA reductase)
- ATP5F1B (ATP synthase F1 subunit beta)
- PSMB7 (proteasome 20S subunit beta 7)
- B4GALT6 (beta-1,4-galactosyltransferase 6)
- ATP6V1H (ATPase H+ transporting V1 subunit H)
- ATP6V1D (ATPase H+ transporting V1 subunit D)
- PIK3R3 (phosphoinositide-3-kinase regulatory subunit 3)
- ATP1A1 (ATPase Na+/K+ transporting subunit alpha 1)
- ATP1B1 (ATPase Na+/K+ transporting subunit beta 1)
- GYG1 (glycogenin 1)
- TUBA4A (tubulin alpha 4a)
- DNM1 (dynamin 1)
- AP2A2 (adaptor related protein complex 2 subunit alpha 2)
- OSBP (oxysterol binding protein)
